Interstitial cell, Embryonic Kidney
Homo sapiens, CellMarker 2.0

Cell Ontology: CL:0000178
Papers: Generation of Human PSC-Derived Kidney Organoids with Patterned Nephron Segments and a De Novo Vascular Network. Cell stem cell 2019 (PMID 31303547)
Tissue: Embryonic Kidney
Condition: normal

Marker genes (4):
- COL1A1 (collagen type I alpha 1 chain): experiment (PMID 31303547)
- COL3A1 (collagen type III alpha 1 chain): experiment (PMID 31303547)
- MEIS1 (Meis homeobox 1): experiment (PMID 31303547)
- PDGFRA (platelet derived growth factor receptor alpha): experiment (PMID 31303547)
